microRNA set: haptoglobin binding (GO:0031720)
Species: Mus musculus
Database: miEAA, GO Annotations indirect mature

microRNAs (1):
- mmu-miR-122-5p
